Organism: Saccharomyces cerevisiae S288C
Source: Gene Ontology annotations
Aspect: molecular function
Evidence codes: IBA biological aspect of ancestor; IEA electronic annotation

Genes annotated directly (1):
- ADE13 (adenylosuccinase ADE13): enables, IBA; IEA

GO term: (S)-2-(5-amino-1-(5-phospho-D-ribosyl)imidazole-4-carboxamido) succinate lyase (fumarate-forming) activity
Catalysis of the reaction: (S)-2-(5-amino-1-(5-phospho-D-ribosyl)imidazole-4-carboxamido)succinate = fumarate + 5-amino-1-(5-phospho-D-ribosyl)imidazole-4-carboxamide.
Identifier: GO:0070626
Parent terms: is a amidine-lyase activity
